microRNA: mmu-miR-7056-5p
Species: Mus musculus
Database: DIANA-TarBase v9

Targets supported by HITS-CLIP (11):
- 2900026A02Rik (RIKEN cDNA 2900026A02 gene)
- Cnot10 (CCR4-NOT transcription complex, subunit 10)
- Fam8a1 (family with sequence similarity 8, member A1)
- Gtpbp4 (GTP binding protein 4)
- Itpkb (inositol 1,4,5-trisphosphate 3-kinase B)
- Kank1 (KN motif and ankyrin repeat domains 1)
- Lnpep (leucyl/cystinyl aminopeptidase)
- Mphosph10 (M-phase phosphoprotein 10 (U3 small nucleolar ribonucleoprotein))
- Mtrex (Mtr4 exosome RNA helicase)
- Socs1 (suppressor of cytokine signaling 1)
- Zfp629 (zinc finger protein 629)
